# metalloaminopeptidase activity

Organism: Canis lupus familiaris
Source: Gene Ontology annotations
Aspect: molecular function
Evidence codes: IBA biological aspect of ancestor; IEA electronic annotation

Catalysis of the hydrolysis of a single N-terminal amino acid residue from a polypeptide chain by a mechanism in which water acts as a nucleophile, one or two metal ions hold the water molecule in place, and charged amino acid side chains are ligands for the metal ions.

Genes annotated directly (2):
- DNPEP (aspartyl aminopeptidase): enables, IBA
- METAP1D (methionyl aminopeptidase type 1D, mitochondrial): enables, IEA; IBA

Genes annotated directly: enables, IEA (12):
- METAP2 (methionyl aminopeptidase 2)
- XPNPEP3 (X-prolyl aminopeptidase 3)
- AOPEP (aminopeptidase O (putative))
- METAP1 (methionyl aminopeptidase 1)
- XPNPEP1 (X-prolyl aminopeptidase 1)
- XPNPEP2 (X-prolyl aminopeptidase 2)
- MMP16 (matrix metallopeptidase 16)
- RNPEP (arginyl aminopeptidase)
- MMP14 (matrix metallopeptidase 14)
- LNPEP (leucyl and cystinyl aminopeptidase)
- PEPD (peptidase D)
- LAP3 (leucine aminopeptidase 3)

Genes annotated directly: enables, IBA; IEA (7):
ANPEP, ENPEP, ERAP1, LVRN, NPEPPS, RNPEPL1, TRHDE

Identifier: GO:0070006
Parent terms: is a aminopeptidase activity; is a metalloexopeptidase activity
